microRNA set: response to arsenic-containing substance
Species: Homo sapiens
Database: miEAA, miRPathDB GO Biological process mature

microRNAs (18):
hsa-miR-1179, hsa-miR-125a-5p, hsa-miR-153-3p, hsa-miR-181a-5p, hsa-miR-18a-5p, hsa-miR-200c-3p, hsa-miR-21-5p, hsa-miR-218-5p, hsa-miR-222-3p, hsa-miR-3169, hsa-miR-3191-5p, hsa-miR-32-5p, hsa-miR-4272, hsa-miR-429, hsa-miR-433-5p, hsa-miR-494-3p, hsa-miR-505-5p, hsa-miR-96-5p
